# regulation of peptidyl-tyrosine phosphorylation

Organism: Gallus gallus
Source: Gene Ontology annotations
Aspect: biological process
Evidence codes: ISS sequence or structural similarity

Any process that modulates the frequency, rate or extent of the phosphorylation of peptidyl-tyrosine.

Genes annotated directly (1):
- EPHA7 (EPH receptor A7): involved in, ISS

Further genes annotated to more specific terms (3):
- ARL2BP (ADP ribosylation factor like GTPase 2 binding protein)
- PTK2 (protein tyrosine kinase 2)
- SDC4 (syndecan 4)

Identifier: GO:0050730
Parent terms: is a regulation of protein phosphorylation
Regulates: regulates peptidyl-tyrosine phosphorylation
Child terms with annotated genes: regulation of tyrosine phosphorylation of STAT protein (1); positive regulation of peptidyl-tyrosine phosphorylation (3); regulation of protein tyrosine kinase activity (2)
